# TIGD1 (tigger transposable element derived 1)

Organism: Homo sapiens
Source: ChEA3 tissue library, breast
Content: genes co-expressed with the factor in samples of this tissue

Co-expressed genes (300):
ERVW-1, ADAM32, LCLAT1, ANKRD36BP2, B4GALNT2, CYB5R4, FCRL5, SHPRH, WDPCP, APOL4, CFAP69, ZNF519, CLN5, RP11-453N18.1, FGF13, CCDC169, ZNF471, UNC80, ZSCAN30, FRK, INTU, XRCC2, NOPCHAP1, ATXN3, STK33,
FSIP2, POLR1HASP, PARP15, PGBD2, ASB3, ZNF562, ZNF670-ZNF695, CCDC125, RP11-749H20.3, TMEM212, ZNF480, FAM241A, FBXO15, HTN1, ALG11, KPNA5, CCDC144A, RPAP2, RP11-484L7.2, REL, AL023806.1, REV3L, TOGARAM2, ARHGAP15, TBC1D32,
CYP46A1, HLA-DQA1, TMEM182, ODF2L, ATP9B, MIPOL1, CCDC30, PUS7L, SLFN12L, ZNF37BP, KLRD1, MYLK3, EPPIN, DDHD1, ORC4, LINC00680, CAPS2, EFCAB6, TMEM45A, DYNAP, AP002962.1, SULT1B1, ACOT11, RP11-504P24.3, ZNF37A,
ZNF493, ATP10B, MTRFR, CCDC122, ZNF280D, SHISA9, PLEKHA5, ANKRD20A19P, BLOC1S6, AKR1B15, IGFL4, TCAF2, CSPG4P12, PCDHA4, CDKL5, GADL1, EYS, ZC3H11D, NEDD4, POU5F2, HELB, TMC2, CECR7, KCNV1, ADCY2,
ZNF445, TEX35, CCDC90B, WTIP, SZT2, AC073333.1, TTC34, ZNF621, ACSM2A, DELEC1, CYB5R5, GLIPR1L2, ANKRD20A3P, TPH2, ASTN2, FAM228B, INO80C, ABCC9, RP11-153M7.3, CCDC171, KIAA1328, GSG1, PPIP5K2, OPHN1, EFCAB3,
LDHAL6CP, SCART1, AC008072.1, AC000367.1, IQCF3, ALPK1, MTO1, DNAH6, FBXL2, MAB21L3, GALR1, SFT2D2, TFPI, FGGY, ASPA, C4BPB, CTD-2311M21.2, GYG2P1, CYP3A5, C4orf36, CTCFL, STK3, RP11-536C10.3, TCTN1, FOXD4L5,
COL28A1, HTN3, ZNF571, CMSS1, MORC4, CFLAR, TPM3P9, UGGT2, TEX9, USP33, RP11-455G16.1, PCSK5, SPTLC3, LRIG2, TECRL, RGPD5, AC024560.3, ZNF891, AL354822.1, XKR9, EPB41L4A, CRYBB2P1, CACNB4, SYCP1, CDC27P1,
KATNAL2, PGM5P2, CCDC144BP, MBD5, ZNF780A, MMS22L, L2HGDH, LECT2, RP11-47I22.4, SPATA6L, HLA-L, ACSF3, UTS2B, ZNF429, AC109486.1, EFHC1, ANKRD20A8P, MCF2L2, SLC38A6, ZNF440, PATE4, OLA1P3, THAP6, SPP2, LRTM3,
CYSLTR1, AC009060.1, RP11-74M13.4, AL136097.1, NPAP1, LHFPL5, SMAD2, INTS6, TPRXL, UGT8, FTO, ARHGAP28, FAM47E, ROCK1P1, AGO3, ABCA9, SRD5A1, SPINK9, POFUT3, MOSPD2, RP11-526A4.1, GNRHR2, FAM169BP, GSTO2, DNAH11,
DZIP3, LRRK1, PXYLP1, RDH16, ZNF154, BCO2, CSTPP1, DNAJC10, RP11-313J2.1, CHP2, OPRM1, KYNU, AF111168.1, ARL10, ARL17A, HACE1, RP11-574M7.1, RTKN2, HSD17B2, AC079753.4, SNX18P3, MYOM3, PPP5D1P, ZNF506, RP11-169L17.3,
FAM106A, HHLA1, AC004813.1, ADAMTSL3, NAPG, RPS4XP5, GRAMD4P3, C12orf76, PEAK1, TMEM236, RPS6KA5, KANSL1L, ACSM2B, ZNF124, RP11-226E21.4, DIP2C-AS1, SLC4A5, UNC13C, ZKSCAN3, ATP5F1AP10, CCDC148, EFCAB12, CDKL3, RP11-726G1.1, LIMD1,
HTRA4, FER, PACRGL, RASEF, HERC2P8, RP1-274L7.4, RGR, ZNF667, RP11-111M22.2, DMAC2L, HERC2P5, LINC02898, TMEM106B, KLHL33, SULT1C5P, TBCK, VPS13B, DPY19L2P2, KIR3DX1, N4BP2L2, CASP10, RP5-1000K24.2, REXO1L1P, MRPS5, OR7E94P
